Decreased Midbrain Size MP:0012089
Mus musculus, Enrichr library MGI Mammalian Phenotype Level 4 2024

Set type: genes associated with a phenotype
Resource: http://www.informatics.jax.org/

Genes (18):
- Dync2i1 (dynein 2 intermediate chain 1)
- Tubb2b (tubulin, beta 2B class IIB)
- Csnk2a1 (casein kinase 2, alpha 1 polypeptide)
- Dyrk1a (dual-specificity tyrosine phosphorylation regulated kinase 1a)
- Lmnb1 (lamin B1)
- Dkk1 (dickkopf WNT signaling pathway inhibitor 1)
- Dync2i2 (dynein 2 intermediate chain 2)
- Hgs (HGF-regulated tyrosine kinase substrate)
- En1 (engrailed 1)
- Cit (citron)
- Otx2 (orthodenticle homeobox 2)
- Cripto (cripto, EGF-CFC family member)
- Usp14 (ubiquitin specific peptidase 14)
- Otx1 (orthodenticle homeobox 1)
- Rax (retina and anterior neural fold homeobox)
- Ssbp3 (single-stranded DNA binding protein 3)
- Hsd17b7 (hydroxysteroid (17-beta) dehydrogenase 7)
- Shh (sonic hedgehog signaling molecule)
